apoptotic process involved in development
Canis lupus familiaris, Gene Ontology annotations

Any apoptotic process that is involved in anatomical structure development.

Identifier: GO:1902742
Synonyms: apoptotic cell death involved in anatomical structure development; apoptotic cell death involved in development of an anatomical structure; apoptotic process involved in anatomical structure development; apoptotic process involved in development of an anatomical structure; apoptotic programmed cell death involved in anatomical structure development; apoptotic programmed cell death involved in development of an anatomical structure
Parent terms: is a apoptotic process; part of anatomical structure development
Child terms with annotated genes: apoptotic process involved in morphogenesis (1); apoptotic process involved in luteolysis (1)
Aspect: biological process
Evidence codes: IBA biological aspect of ancestor; IEA electronic annotation

Genes annotated directly (2):
- SIX3 (SIX homeobox 3): involved in, IEA
- ZPR1 (ZPR1 zinc finger): involved in, IEA

Genes annotated directly: involved in, IBA; IEA (4):
- LOC486082 (XK-related protein 6)
- XKR4 (XK related 4)
- XKR7 (XK related 7)
- XKR8 (XK related 8)

Further genes annotated to more specific terms (2):
PPP2R1B, SLIT3
